tipifarnib
Homo sapiens, Harmonizome dataset CTD Gene-Chemical Interactions

Link: http://ctdbase.org/detail.go?type=chem&acc=C402769
Set type: chemical
Association: gene-chemical associations by manual literature curation
Measurement: association by literature curation

Genes (12):
- ABCB1 (ATP binding cassette subfamily B member 1)
- AKT1 (AKT serine/threonine kinase 1)
- CASP3 (caspase 3)
- CCND1 (cyclin D1)
- CDKN1B (cyclin dependent kinase inhibitor 1B)
- CSF2 (colony stimulating factor 2)
- CYCS (cytochrome c, somatic)
- HRAS (HRas proto-oncogene, GTPase)
- MAPK1 (mitogen-activated protein kinase 1)
- MAPK3 (mitogen-activated protein kinase 3)
- PTPN11 (protein tyrosine phosphatase non-receptor type 11)
- RHEB (Ras homolog, mTORC1 binding)
